# RSRP1

Organism: Homo sapiens
Source: miEAA, miRTarBase mature

microRNAs (8):
- hsa-miR-106b-5p
- hsa-miR-130b-3p
- hsa-miR-17-5p
- hsa-miR-20a-5p
- hsa-miR-20b-5p
- hsa-miR-26b-5p
- hsa-miR-519d-3p
- hsa-miR-93-5p
